Set: sirpa
Organism: Homo sapiens
Source: Harmonizome dataset GeneRIF Biological Term Annotations
Set type: biological term
Association: gene-biological term associations from literature-supported statements describing functions of genes
Measurement: association by literature curation
signal-regulatory protein alpha. The protein encoded by this gene is a member of the signal-regulatory-protein (SIRP) family, and also belongs to the immunoglobulin superfamily. SIRP family members are receptor-type transmembrane glycoproteins known to be involved in the negative regulation of receptor tyrosine kinase-coupled signaling processes. This protein can be phosphorylated by tyrosine kinases. The phospho-tyrosine residues of this PTP have been shown to recruit SH2 domain containing tyrosine phosphatases (PTP), and serve as substrates of PTPs. This protein was found to participate in signal transduction mediated by various growth factor receptors. CD47 has been demonstrated to be a ligand for this receptor protein. This gene and its product share very high similarity with several other members of the SIRP family. These related genes are located in close proximity to each other on chromosome 20p13. Multiple alternatively spliced transcript variants have been determined for this gene. [provided by RefSeq, Jul 2008] (NCBI Entrez Gene Database, 140885)

Genes (3):
- CD47 (CD47 molecule)
- SIRPA (signal regulatory protein alpha)
- SIRPG (signal regulatory protein gamma)
